Set: protein expression variant WBPhenotype:0000112
Species: Caenorhabditis elegans
Database: WormEnrichr library Phenotypes WormBase 2018
Set type: genes associated with a phenotype

Genes (47):
vha-9 mex-3 gld-1 pod-2 npp-8 vha-13 soc-1 src-1 vha-19 glh-2 sas-6 ehbp-1 sec-23 ddb-1 lin-10 glh-1 chc-1 unc-45 rab-5 W05B2.3 npp-5 F53G12.4 ccf-1 vha-2 atx-2
copg-1 elt-1 oga-1 icap-1 sec-24.1 sar-1 oig-4 copz-1 daam-1 copb-2 par-3 vha-1 copb-1 egl-15 D2045.5 calu-1 ajm-1 vha-4 cam-1 snap-29 nhr-40 eor-1
